Organism: Homo sapiens
Source: GeneSigDB
Tissue: Brain
Study organism: Human
Platform: miRNA Array
Source paper: PMID 19924232, TableS11

Genes (228):
MIR99B, MIR545, MIR451A, MIR204, MIR106A, MIR130B, MIR627, MIR152, MIR345, MIR184, MIR217, MIR361, MIR606, MIR380, MIR617, MIR302A, MIR363, MIR148B, MIR501, MIR660, MIR15A, MIR432, MIR29C, MIR222, MIR455,
MIR576, MIR145, MIRLET7B, MIR18A, MIR149, MIR487B, MIR20B, MIR486-1, MIRLET7I, MIR196B, MIR638, MIR147A, MIR592, MIR495, MIR338, MIR371A, MIR505, MIR27B, MIR346, MIR197, MIR654, MIR183, MIR616, MIR551A, MIR135B,
MIR610, MIR411, MIR655, MIR130A, MIR126, MIR544A, MIR188, MIR489, MIR488, MIR574, MIR30A, MIR335, MIR95, MIR653, MIR656, MIR133B, MIR203A, MIR100, MIR187, MIR193B, MIR493, MIR373, MIR422A, MIR650, MIR342,
MIR562, MIR299, MIR370, MIR497, MIR190A, MIR30D, MIR125A, MIR127, MIR628, MIR32, MIR579, MIR214, MIR429, MIR508, MIR34B, MIR137, MIR601, MIR146A, MIR25, MIR629, MIR223, MIR449B, MIR340, MIR518B, MIR302C,
MIR31, MIR181C, MIR572, MIR651, MIR143, MIR425, MIRLET7G, MIR639, MIR151A, MIR589, MIR185, MIR377, MIR337, MIR181D, MIR362, MIR520C, MIR106B, MIR19A, MIR379, MIR630, MIR556, MIR642A, MIR539, MIR520F, MIR624,
MIR632, MIR10A, MIR548C, MIR202, MIR378A, MIR34C, MIR597, MIR580, MIR618, MIR23B, MIR215, MIR302D, MIR367, MIR221, MIR409, MIR29A, MIR586, MIR206, MIR34A, MIR331, MIR93, MIR375, MIR485, MIR604, MIR28,
MIR372, MIR330, MIR564, MIR186, MIR155, MIR487A, MIR27A, MIR532, MIR376C, MIR30B, MIR10B, MIR328, MIR649, MIR542, MIR141, MIR20A, MIR503, MIR195, MIR563, MIR502, MIR504, MIR520D, MIR302B, MIR383, MIR645,
MIR496, MIR98, MIR148A, MIRLET7C, MIR433, MIR641, MIR154, MIR448, MIR324, MIRLET7D, MIR210, MIR142, MIR339, MIR500A, MIR15B, MIR134, MIR382, MIR193A, MIRLET7E, MIR551B, MIR191, MIR192, MIR326, MIR423, MIR150,
MIR517C, MIR139, MIR662, MIR323A, MIR21, MIR146B, MIR296, MIR381, MIR643, MIR99A, MIR491, MIR140, MIR22, MIR494, MIR26B, MIR132, MIR136, MIR369, MIR17, MIR520G, MIR424, MIR410, MIR30E, MIR524, MIR200B,
MIR224, MIR200C, MIR199B

Signature: Brain_Bray09_298genes
Table S1 List of miRNAs expressed in at least 10 neuroblastoma tumors
